Organism: Rattus norvegicus
Source: Gene Ontology annotations
Aspect: biological process
Evidence codes: IBA biological aspect of ancestor; IEA electronic annotation; ISO sequence orthology; ISS sequence or structural similarity

Genes annotated directly (8):
- Ifitm5 (interferon induced transmembrane protein 5): involved in, IBA; IEA; ISO
- Ltf (lactotransferrin): involved in, ISO
- Actn3 (actinin alpha 3): involved in, IEA; ISO
- Msx1 (msh homeobox 1): acts upstream of or within, ISO | involved in, IEA
- Cst5 (cystatin D): involved in, ISO
- Lrp5 (LDL receptor related protein 5): involved in, IEA; ISO
- Cyp26b1 (cytochrome P450, family 26, subfamily b, polypeptide 1): involved in, IEA; ISO
- Fgfr3 (fibroblast growth factor receptor 3): acts upstream of or within, ISO | involved in, IEA; ISO

Genes annotated directly: acts upstream of or within, ISO (25):
Acp5 Cdx1 Chsy1 Cited2 Col9a1 Comp Dhrs3 Dlx5 Ext1 Fgfr2 Glg1 Gusb Has2 Ift80 Ltbp3 Msx2 Pappa2 Pax1 Rarg Ripply1 Ripply2 Ski Sp5 Tbxt Tlr4

Genes annotated directly: involved in, ISS; ISO (5):
- Atg9a (autophagy related 9A)
- Mmp13 (matrix metallopeptidase 13)
- Osr2 (odd-skipped related transcription factor 2)
- Sfrp4 (secreted frizzled-related protein 4)
- Tfap2a (transcription factor AP-2 alpha)

Further genes annotated to more specific terms (84):
- Fgf18 (fibroblast growth factor 18)
- Matn1 (matrilin 1)
- Tmem107 (transmembrane protein 107)
- Twist1 (twist family bHLH transcription factor 1)
- Bmp4
- Phospho1 (phosphoethanolamine/phosphocholine phosphatase 1)
- Thbs1 (thrombospondin 1)
- Axin2 (axin 2)
- Cer1 (cerberus 1, DAN family BMP antagonist)
- Col2a1 (collagen type II alpha 1 chain)
- Poc1a (POC1 centriolar protein A)
- Smpd3 (sphingomyelin phosphodiesterase 3)
- Thbs3 (thrombospondin 3)
- Carm1 (coactivator-associated arginine methyltransferase 1)
- Foxn3 (forkhead box N3)
- Sik3 (SIK family kinase 3)
- Creld2 (CRELD disulfide isomerase 2)
- Atf2 (activating transcription factor 2)
- Nab1 (Ngfi-A binding protein 1)
- Scube2 (signal peptide, CUB domain and EGF like domain containing 2)
- Mef2d (myocyte enhancer factor 2D)
- Mmp14 (matrix metallopeptidase 14)
- Col13a1 (collagen type XIII alpha 1 chain)
- Mef2c (myocyte enhancer factor 2C)
- Cbs (cystathionine beta synthase)
- Rarb (retinoic acid receptor, beta)
- Col3a1 (collagen type III alpha 1 chain)
- Col27a1 (collagen type XXVII alpha 1 chain)
- Nppc (natriuretic peptide C)
- Rplp1 (ribosomal protein lateral stalk subunit P1)
- Mmp16 (matrix metallopeptidase 16)
- Inppl1 (inositol polyphosphate phosphatase-like 1)
- Pex7 (peroxisomal biogenesis factor 7)
- Hoxa11 (homeobox A11)
- Fgf4 (fibroblast growth factor 4)
- Shox2 (SHOX homeobox 2)
- Frem1 (Fras1 related extracellular matrix 1)
- Galnt3 (polypeptide N-acetylgalactosaminyltransferase 3)
- Col1a1 (collagen type I alpha 1 chain)
- Hspg2 (heparan sulfate proteoglycan 2)
- Bpnt2 (3'(2'), 5'-bisphosphate nucleotidase 2)
- Npr2 (natriuretic peptide receptor 2)
- Tgfb3 (transforming growth factor, beta 3)
- Fosl2 (FOS like 2, AP-1 transcription factor subunit)
- LOC100360522 (ribosomal protein P1-like)
- Tmem119 (transmembrane protein 119)
- Insig1 (insulin induced gene 1)
- Rab23 (RAB23, member RAS oncogene family)
- Foxc1 (forkhead box C1)
- Tgfb1 (transforming growth factor, beta 1)
- Dspp (dentin sialophosphoprotein)
- Tsku (tsukushi, small leucine rich proteoglycan)
- Scx (scleraxis bHLH transcription factor)
- Trpv4 (transient receptor potential cation channel, subfamily V, member 4)
- Enpp1 (ectonucleotide pyrophosphatase/phosphodiesterase 1)
- Tgfbr2 (transforming growth factor, beta receptor 2)
- Stc1 (stanniocalcin 1)
- Csgalnact1 (chondroitin sulfate N-acetylgalactosaminyltransferase 1)
- Tek (TEK receptor tyrosine kinase)
- Ctdspl2 (CTD small phosphatase like 2)
- Tgfb2 (transforming growth factor, beta 2)
- Tifab (TIFA inhibitor)
- Pthlh (parathyroid hormone-like hormone)
- Insig2 (insulin induced gene 2)
- Nab2 (Ngfi-A binding protein 2)
- Sox9 (SRY-box transcription factor 9)
- Alpl (alkaline phosphatase, biomineralization associated)
- Ext2 (exostosin glycosyltransferase 2)
- Rara (retinoic acid receptor, alpha)
- Nfix (nuclear factor I X)
- Trip11 (thyroid hormone receptor interactor 11)
- Bmp6
- Serpinh1 (serpin family H member 1)
- Gnas (GNAS complex locus)
- Megf8 (multiple EGF-like-domains 8)
- Gli3 (GLI family zinc finger 3)
- Ihh (Indian hedgehog signaling molecule)
- Ghr (growth hormone receptor)
- Runx2 (RUNX family transcription factor 2)
- Igf1 (insulin-like growth factor 1)
- Col10a1 (collagen type X alpha 1 chain)
- Zmpste24 (zinc metallopeptidase STE24)
- Neurog1 (neurogenin 1)
- Hoxd11 (homeobox D11)

GO term: bone morphogenesis
The process in which bones are generated and organized.
Identifier: GO:0060349
Parent terms: is a animal organ morphogenesis; part of skeletal system morphogenesis; part of bone development
Child terms with annotated genes: endochondral bone morphogenesis (76); membrane bone morphogenesis (1); craniofacial suture morphogenesis (23)
